# tRNA (cytidine(32)/uridine(32)-2'-O-ribose)-methyltransferase activity

Organism: Pseudomonas aeruginosa PAO1
Source: Gene Ontology annotations
Aspect: molecular function
Evidence codes: IEA electronic annotation

Catalysis of the reaction: cytidine(32)/uridine(32) in tRNA + S-adenosyl-L-methionine = 2'-O-methylcytidine(32)/2'-O-methyluridine(32) in tRNA + H+ + S-adenosyl-L-homocysteine.

Genes annotated directly (1):
- PA3817 (methyltransferase): enables, IEA

Identifier: GO:0160206
Synonyms: TrMet(Xm32) activity; tRNA (cytidine(32)/uridine(32)-2'-O)-methyltransferase activity
Parent terms: is a tRNA (uridine) methyltransferase activity; is a tRNA (cytidine) methyltransferase activity
